GO term: neuron differentiation
Species: Xenopus laevis
Database: Gene Ontology annotations
Description: The process in which a relatively unspecialized cell acquires specialized features of a neuron.
Identifier: GO:0030182
Parent terms: is a cell differentiation; part of generation of neurons
Child terms with annotated genes: central nervous system neuron differentiation (15); hair cell differentiation (5); mechanoreceptor differentiation (3); photoreceptor cell differentiation (6); neuron fate commitment (18); neuron development (60); neuroendocrine cell differentiation (1); dopaminergic neuron differentiation (3); GABAergic neuron differentiation (2); glutamatergic neuron differentiation (1)
Aspect: biological process
Evidence codes: IEA electronic annotation; IMP mutant phenotype; ISS sequence or structural similarity

Genes annotated directly (10):
- cdk5.L (cyclin-dependent kinase 5 L homeolog): acts upstream of or within, ISS
- vxn.L (vexin L homeolog): acts upstream of or within, IMP PMID:29518376
- ctnnb1.S (catenin beta 1 S homeolog): acts upstream of or within, IMP PMID:16854977
- lmx1b.S (LIM homeobox transcription factor 1, beta, gene 1 S homeolog): acts upstream of or within, IMP PMID:20670838
- ascl1.L (achaete-scute family bHLH transcription factor 1 L homeolog): acts upstream of or within, ISS
- hspa5.L (heat shock protein family A (Hsp70) member 5 L homeolog): acts upstream of or within, IMP (occurs in superior colliculus) PMID:25818835
- armc8.L (armadillo repeat containing 8 L homeolog): acts upstream of or within, IMP (occurs in superior colliculus) PMID:25818835
- gdf6.L (growth differentiation factor 6 L homeolog): acts upstream of or within, IMP PMID:17010201
- robo1.L (roundabout guidance receptor 1 L homeolog): acts upstream of or within, IMP PMID:12203717
- fgf13.L (fibroblast growth factor 13 L homeolog): acts upstream of or within, IMP PMID:17584734

Genes annotated directly: acts upstream of or within, IEA (13):
myo7a.L, shh.S, prdm12.S, dll1.S, dll1.L, shh.L, prdm12.L, olig2.L, fat4.L, srpk2l.L, baiap2.L, fat4.S, dll3.L

Further genes annotated to more specific terms (86):
abitram.S, agtpbp1.L, app.L, arl3.S, atat1.S, atoh7.S, bcan.S, bmp7.L, bmp7.S, camsap1.S, camsap2.L, camsap2.S, camsap3.L, cav1.L, cdc42.L, cdc42.S, celsr2.L, crx.L, crx.S, ctnna2.L, dcc.L, dcc.S, dlx2.L, draxin.L, draxin.S,
ephb1.S, ercc2.L, flrt3.S, foxb1.S, foxn4.S, fzd5.S, gdnf.L, id2.L, id2.S, impact.L, isl1.S, isl2.L, isl2.S, jag1.L, jag1.S, l1cam.S, lamb4.L, lhx1.L, lhx9.S, llph.S, lmx1a.L, lmx1a.S, lrp6.L, mnx1.L, mnx1.S,
mturn.S, ncdn.S, ndnf.L, neurod4.L, notch1.L, nrp1.L, nrp2.L, nrp2.S, nyap1.L, pacsin1.S, pak1.S, plxna3.L, plxna4.L, plxna4.S, rab5a.L, rac1.L, rara.S, rhoa.L, robo1.S, sclt1.L, sclt1.S, sema3a.L, sema3a.S, slc44a4.L, slit2.S,
spast.L, spast.S, stat3.L, ventx2.2.L, ventx2.2.S, ventx2.L, ventx2.S, vsx1.L, wnt11b.L, XB5969698.L, zpr1.L
